Organism: Canis lupus familiaris
Source: Gene Ontology annotations
Aspect: biological process
Evidence codes: IEA electronic annotation

Genes annotated directly (1):
- RAMP1 (receptor activity modifying protein 1): involved in, IEA

Further genes annotated to more specific terms (4):
PXYLP1, TCF7L2, CTNNB1, RECK

GO term: positive regulation of glycoprotein biosynthetic process
Any process that increases the rate, frequency, or extent of the chemical reactions and pathways resulting in the formation of a glycoprotein, a protein that contains covalently bound glycose (i.e. monosaccharide) residues; the glycose occurs most commonly as oligosaccharide or fairly small polysaccharide but occasionally as monosaccharide.
Identifier: GO:0010560
Parent terms: is a positive regulation of macromolecule biosynthetic process; is a regulation of glycoprotein biosynthetic process; is a positive regulation of glycoprotein metabolic process
Regulates: positively regulates glycoprotein biosynthetic process
Child terms with annotated genes: positive regulation of amyloid precursor protein biosynthetic process (1); positive regulation of proteoglycan biosynthetic process (3); positive regulation of protein O-linked glycosylation (3)
